RAD21-AS1
Homo sapiens, Enrichr library lncHUB lncRNA Co-Expression

Set type: genes whose expression correlates most with the named gene across public RNA-seq samples
Resource: https://amp.pharm.mssm.edu/lnchub/

Genes (100):
- ADNP (activity dependent neuroprotector homeobox)
- ARFGEF1 (ARF guanine nucleotide exchange factor 1)
- ARMC1 (armadillo repeat containing 1)
- ATAD2 (ATPase family AAA domain containing 2)
- ATP6V1C1 (ATPase H+ transporting V1 subunit C1)
- AZIN1 (antizyme inhibitor 1)
- B3GALNT2 (beta-1,3-N-acetylgalactosaminyltransferase 2)
- B3GALT9 (beta-1,3-galactosyltransferase 9)
- BPNT2 (3'(2'), 5'-bisphosphate nucleotidase 2)
- C8orf33 (chromosome 8 open reading frame 33)
- CAPRIN1 (cell cycle associated protein 1)
- CDC73 (cell division cycle 73)
- CERS6 (ceramide synthase 6)
- CKAP5 (cytoskeleton associated protein 5)
- CPNE3 (copine 3)
- CSNK2A3 (casein kinase 2 alpha 3)
- CYRIB (CYFIP related Rac1 interactor B)
- DARS2 (aspartyl-tRNA synthetase 2, mitochondrial)
- DCAF13 (DDB1 and CUL4 associated factor 13)
- DERL1 (derlin 1)
- DHX9 (DExH-box helicase 9)
- DPY19L4 (dpy-19 like 4)
- DSCC1 (DNA replication and sister chromatid cohesion 1)
- EFR3A (EFR3 homolog A)
- EIF3H (eukaryotic translation initiation factor 3 subunit H)
- EMC2 (ER membrane protein complex subunit 2)
- EPRS1 (glutamyl-prolyl-tRNA synthetase 1)
- ERCC4 (ERCC excision repair 4, endonuclease catalytic subunit)
- ESRP1 (epithelial splicing regulatory protein 1)
- FAM91A1 (family with sequence similarity 91 member A1)
- FOXO3B (forkhead box O3B)
- FSBP (fibrinogen silencer binding protein)
- GSTCD (glutathione S-transferase C-terminal domain containing)
- GTF3C4 (general transcription factor IIIC subunit 4)
- HARBI1 (harbinger transposase derived 1)
- HMGXB4 (HMG-box containing 4)
- IARS1 (isoleucyl-tRNA synthetase 1)
- IARS2 (isoleucyl-tRNA synthetase 2, mitochondrial)
- LRPPRC (leucine rich pentatricopeptide repeat containing)
- LRRCC1 (leucine rich repeat and coiled-coil centrosomal protein 1)
- MAL2 (mal, T cell differentiation protein 2)
- MCM4 (minichromosome maintenance complex component 4)
- MISFA (mitochondrial sheath formation associated)
- MRPL13 (mitochondrial ribosomal protein L13)
- MTBP (MDM2 binding protein)
- MTDH (metadherin)
- NBN (nibrin)
- NCOA2 (nuclear receptor coactivator 2)
- NTAQ1 (N-terminal glutamine amidase 1)
- NUDCD1 (NudC domain containing 1)
- NUP133 (nucleoporin 133)
- NUP153 (nucleoporin 153)
- NUP205 (nucleoporin 205)
- OTUD6B (OTU deubiquitinase 6B)
- PHF20 (PHD finger protein 20)
- PHF20L1 (PHD finger protein 20 like 1)
- PLEKHF2 (pleckstrin homology and FYVE domain containing 2)
- PRKDC (protein kinase, DNA-activated, catalytic subunit)
- PTK2 (protein tyrosine kinase 2)
- RAD21 (RAD21 cohesin complex component)
- RAD54B (RAD54 homolog B)
- RB1CC1 (RB1 inducible coiled-coil 1)
- RBM27 (RNA binding motif protein 27)
- RNF139 (ring finger protein 139)
- SLC25A32 (solute carrier family 25 member 32)
- SMC3 (structural maintenance of chromosomes 3)
- SPRTN (SprT-like N-terminal domain)
- SPTLC1 (serine palmitoyltransferase long chain base subunit 1)
- STAU2 (staufen double-stranded RNA binding protein 2)
- STK3 (serine/threonine kinase 3)
- TAF2 (TATA-box binding protein associated factor 2)
- TBC1D31 (TBC1 domain family member 31)
- TGS1 (trimethylguanosine synthase 1)
- THAP1 (THAP domain containing 1)
- TMEM68 (transmembrane protein 68)
- TPD52 (tumor protein D52)
- TRPS1 (transcriptional repressor GATA binding 1)
- TSGA13 (testis specific 13)
- TSNAX-DISC1 (TSNAX-DISC1 readthrough (NMD candidate))
- TYW2 (tRNA wybutosine-synthesizing protein 2)
- UBN1 (ubinuclein 1)
- UBQLN1 (ubiquilin 1)
- UBR5 (ubiquitin protein ligase E3 component n-recognin 5)
- UBXN2B (UBX domain protein 2B)
- URB2 (URB2 ribosome biogenesis homolog)
- UTP23 (UTP23 small subunit processome component)
- UTP25 (UTP25 small subunit processome component)
- VCPIP1 (valosin containing protein interacting protein 1)
- VIRMA (vir like m6A methyltransferase associated)
- WASHC5 (WASH complex subunit 5)
- WWP1 (WW domain containing E3 ubiquitin protein ligase 1)
- YTHDF3 (YTH N6-methyladenosine RNA binding protein F3)
- YWHAZ (tyrosine 3-monooxygenase/tryptophan 5-monooxygenase activation protein zeta)
- ZBTB6 (zinc finger and BTB domain containing 6)
- ZFP91 (ZFP91 zinc finger protein, atypical E3 ubiquitin ligase)
- ZFP91-CNTF (ZFP91-CNTF readthrough (NMD candidate))
- ZHX1 (zinc fingers and homeoboxes 1)
- ZNF16 (zinc finger protein 16)
- ZNF623 (zinc finger protein 623)
- ZNF7 (zinc finger protein 7)
